Organism: Saccharomyces cerevisiae S288C
Source: Gene Ontology annotations
Aspect: molecular function
Evidence codes: EXP inferred from experiment; IBA biological aspect of ancestor; IDA direct assay; IEA electronic annotation

Genes annotated directly (2):
- AMS1: enables, IDA PMID:3281936; IEA; IBA
- MNL1 (alpha-1,2-mannosidase MNL1): enables, EXP PMID:19124653; EXP PMID:21700223; IEA

Further genes annotated to more specific terms (4):
DCW1 DFG5 MNL2 MNS1

GO term: alpha-mannosidase activity
Catalysis of the hydrolysis of terminal, non-reducing alpha-D-mannose residues in alpha-D-mannosides.
Identifier: GO:0004559
Parent terms: is a mannosidase activity
Child terms with annotated genes: mannan endo-1,6-alpha-mannosidase activity (2); mannosyl-oligosaccharide mannosidase activity (3)
